Organism: Rattus norvegicus
Source: Gene Ontology annotations
Aspect: biological process
Evidence codes: ISO sequence orthology

Genes annotated directly (2):
- Rab1a (RAB1A, member RAS oncogene family): involved in, ISO
- Rab1b (RAB1B, member RAS oncogene family): involved in, ISO

Further genes annotated to more specific terms (19):
Abca2, Ccl19, Ccl21, Chp1, Ctnnb1, Ep300, Igf1, Il33, Insr, Mustn1, Ncstn, Pawr, Plcb1, Pxylp1, Ramp1, Reck, Slc2a10, Soat1, Tcf7l2

GO term: positive regulation of glycoprotein metabolic process
Any process that activates or increases the frequency, rate or extent of glycoprotein metabolic process.
Identifier: GO:1903020
Synonyms: positive regulation of glycoprotein metabolism; up regulation of glycoprotein metabolic process; up regulation of glycoprotein metabolism; up-regulation of glycoprotein metabolic process; up-regulation of glycoprotein metabolism; upregulation of glycoprotein metabolic process
Parent terms: is a positive regulation of protein metabolic process; is a regulation of glycoprotein metabolic process
Regulates: positively regulates glycoprotein metabolic process
Child terms with annotated genes: positive regulation of glycoprotein biosynthetic process (19)
